Organism: Homo sapiens
Source: ChEA3 tissue library, cervix
Content: genes co-expressed with the factor in samples of this tissue

Co-expressed genes (300):
ZNF883, HDAC9, PLD5, MT1L, C3orf38, C21orf91, TMEM128, HYDIN, MAP9, RP11-643G16.4, ROCK1, LL22NC03-80A10.6, BLNK, ZNF718, TSGA13, ZNF256, RNF2, L3MBTL3, ZNF28, ZNF761, ZNF600, CTTNBP2NL, SYNJ2BP-COX16, INTS12, ZNF702P,
ZNF22, MICE, ZNF625, UBE2Q2, FAR2, ZNF845, ZNF813, GASK1B, ZNF525, APOBEC3F, TMEM265, FOXA2, PRSS3, FABP5P7, RCAN3, PRKAG2, RPL23AP11, COCH, CCDC146, AMY1A, SYNJ2BP, MRPS31, MAL2, AMY1B, PCDHA12,
CHMP4A, ZNF137P, ANKRD36BP1, ZNF140, ZFP92, TUBBP5, TMEM144, ZNF404, ZNF551, STARD13, RP11-255H23.2, DHX29, ZNF415, CREB1, RRN3P2, XYLT1, IVL, MGAT2, MALL, TMSB15B, AKT3, SCEL, RAB18, AC027612.6, MED6,
MOB1A, NSFL1C, MOCS1, ANO1, MEF2C, MOSMO, PRPF18, ERICH2, ZDHHC20, MTURN, C10orf143, SPOPL, UCHL3, ZFP90, SLC8A1, CDC42EP3, RNF14, OVOL1, GATM, RP11-618P13.1, FSIP1, MED27, THSD1, IDS, SMIM31,
P2RY1, ANKRD6, RPL23AP7, CLCA3P, GPN1, HOXB2, TTC6, SLC16A12, APBA1, ARL2BP, ZNF470, ZNF91, GJB5, UBE2L5, SMIM26, GBGT1, PIP4P2, SPECC1L-ADORA2A, RNASE7, GUCY1A1, RP11-295P9.13, NCK2, OR1H1P, EXO5, BAALC,
OGFRL1, THSD7A, CWC15, SPAAR, CRISPLD1, BMS1P10, MED4, FAM91A1, YTHDF3, SAA2, CTNNBIP1, CERS6, DPY19L4, GJB4, RP11-611L7.2, PABPC1P4, GET1, PDXDC2P, ZNF32, LARP6, SUGT1, GJB6, RP11-453E17.3, EHBP1, ABTB3,
RP11-204M4.2, BEND7, PGCKA1, SPTLC1P1, RAET1L, SLC25A51, GPR15LG, AC243587.1, HMGN2P5, SH3BGRL2, HDX, TBC1D14, ZNF43, CSNK2A3, LRRC49, AKTIP, AC098826.5, RP11-248C1.3, RNASE4, SCN3A, ACYP2, FAM110A, KIAA0040, CALHM6, IFT70A,
RP11-794P6.2, NLRP3P1, RP11-108M9.5, AP003419.11, FRMD4A, TSLP, MT1X, CDH6, ANG, NPIPA8, TTC5, RP11-106M3.2, SNX16, CLSTN2, LRRC74BNL, PIK3R6, NT5C1B, MRPS31P5, HOXA9, LARP7, SAA1, DDIT4L, BMS1P7, PCTP, TMEM191A,
FABP5, DNAJB13, RP11-15H20.8, RP11-402P6.9, RP11-1223D19.2, RP11-611O2.3, SLC18A2, ENTPD3, FXYD6, ADIPOQ, MACC1, LAT, PABPC5, CHFR, MRPS31P4, FGF11, EHHADH, MNAT1, ZNF876P, RAB27B, AMD1P1, TPTE2P1, AGAP9, SSPN, FAM90A26,
CSNK1A1, IL36RN, RP1-37E16.12, LDB2, ZNF736, CYP2U1, CARD11, ZKSCAN7, ZNF14, ZNF611, RAI2, ZNF699, RP11-74M13.6, RP13-644M16.4, FGD5, LCE3A, AAMDC, SBSN, HNRNPA1P62, CLVS2, TP53TG3D, HSD3BP5, ZNF649, RASA4DP, ZNF254,
VN1R34P, PRKG1, SIAH1, RP11-179A10.3, MYB, CR848007.2, RNF185, GDF7, UPK1A, THBS4, DUSP18, RHEX, VENTX, RPL23AP49, OSR1, GLUD2, VXN, ASXL3, RPL23AP53, RP11-755J8.1, FAM166AP4, LINC00674, NCOR1P1, LASP1NB, LCE3D,
RP11-368M16.7, TRBV11-3, ABCB4, OR10G2, TRIL, ERLEC1P1, RP11-815J4.6, TMEM26, MYADM, IFNWP19, SCN9A, KIZ, PAIP2, OR1R1, NXF4, RPL7L1P1, ACSM3, CCND2P1, UGT2B7, RP11-294C11.11, FAM90A1, FREM1, CA3, FLG, RP11-505K9.4

Transcription factor: ZNF468 (zinc finger protein 468)
